Disease: Charcot-Marie-Tooth disease type 2EE
Species: Homo sapiens
Database: Alliance of Genome Resources disease annotations
Description: A Charcot-Marie-Tooth disease type 2 characterized by slowly progressive axonal neuropathy primarily affecting the lower limbs with onset in the first or second decades of life that has material basis in homozygous or compound heterozygous mutation in the MPV17 gene on chromosome 2p23.3.
Identifier: DOID:0111559
Synonyms: Charcot-Marie-Tooth disease, axonal, type 2EE; Charcot-Marie-Tooth neuropathy, type 2EE; CMT2EE
Parent terms: is a Charcot-Marie-Tooth disease type 2; is a autosomal recessive disease
Evidence codes: IAGP association of genotype and phenotype; IEA electronic annotation

Associated genes (1):
- MPV17 (mitochondrial inner membrane protein MPV17): implicated, IAGP | implicated via orthology, IEA based on Mpv17 (Dme)
